Curated Gene Ontology annotations of one organism
Evidence codes: ISS sequence or structural similarity

clathrin-dependent endocytosis of virus by host cell (biological process, GO:0075512)
- env (Envelope glycoprotein gp160): involved in, ISS

fusion of virus membrane with host plasma membrane (biological process, GO:0019064)
- env: involved in, ISS

viral protein processing (biological process, GO:0019082)
- env: involved in, ISS

virion attachment to host cell (biological process, GO:0019062)
- env: involved in, ISS

host cell plasma membrane (cellular component, GO:0020002)
- env: located in, ISS
- gag (Gag polyprotein): located in, ISS

virion membrane (cellular component, GO:0055036)
- gag: located in, ISS

Organism: HIV-1 M:F1_93BR020
